Organism: Homo sapiens
Source: MSigDB 2026.2.Hs, GO biological process

Members (6):
DCTPP1, ENPP1, ENPP3, ENTPD7, ITPA, SMPDL3A

Gene set: GOBP_NUCLEOSIDE_TRIPHOSPHATE_CATABOLIC_PROCESS
nucleoside triphosphate catabolic process
Exact source: GO:0009143
